Leukocyte, Breast, Breast Cancer
Mus musculus, CellMarker 2.0

Cell Ontology: CL:0000738
Papers: Tumor-secreted extracellular vesicles promote the activation of cancer-associated fibroblasts via the transfer of microRNA-125b. Journal of extracellular vesicles 2019 (PMID 31044053) | Single-cell profiling guided combinatorial immunotherapy for fast-evolving CDK4/6 inhibitor-resistant HER2-positive breast cancer. Nature communications 2019 (PMID 31444334)
Tissue: Breast
Condition: Breast Cancer

Marker genes (2):
- Itgam (integrin alpha M): experiment (PMID 31444334)
- Ptprc (protein tyrosine phosphatase receptor type C): experiment (PMID 31044053, 31444334)
